# Mesenchymal Stem cell:Umbilical Cord

Organism: Homo sapiens
Source: Enrichr library CellMarker Augmented 2021
Set type: marker genes of a cell type
Resource: http://biocc.hrbmu.edu.cn/CellMarker/

Genes (10):
CD14, CD34, CD44, ENG, ITGB1, NT5E, PECAM1, PROM1, PTPRC, THY1
